Organism: Mus musculus
Source: MSigDB 2026.2.Mm, BioCarta pathways

Members (8):
Me1, Mdh1, Slc25a11, Pdha1, Slc25a1, Cs, Pcx, Acly

Gene set: BIOCARTA_MALATEX_PATHWAY
Shuttle for transfer of acetyl groups from mitochondria to the cytosol
